CIB4 (Homo sapiens): relations recorded in curated interaction databases

CIB4 interacts with ATG9A (IntAct/BioGRID) [PMID 32296183]; CREB5 (IntAct/BioGRID) [PMID 32296183]; MYPOP (IntAct/BioGRID) [PMID 32296183]; TACO1 (IntAct/BioGRID) [PMID 32296183]; TXN2 (IntAct/BioGRID) [PMID 32296183]; UBB (IntAct/BioGRID) [PMID 26186194, 28514442, 33961781]; VASN (IntAct/BioGRID) [PMID 32296183]; ZBTB9 (IntAct/BioGRID) [PMID 32296183]; ZNHIT2 (BioGRID) [PMID 26186194].